GDP-4-dehydro-D-rhamnose reductase activity (GO:0042356)
Homo sapiens, miEAA, GO Annotations indirect mature

microRNAs (2):
- hsa-miR-26b-5p
- hsa-miR-346
